Disease: DICER1 tumor-predisposition syndrome
Species: Homo sapiens
Database: Orphanet rare diseases and associated genes
Identifier: ORPHA:284343
Parent terms: is a Inherited cancer-predisposing syndrome; is a Pleuropulmonary blastoma

Associated genes (1):
- DICER1 (dicer 1, ribonuclease III): disease-causing germline mutation(s) (loss of function), PMID:21266384 PMID:24761742
